Gene set: MP0002164 abnormal gland physiology
Species: Mus musculus
Database: Enrichr library MGI Mammalian Phenotype Level 3
Set type: genes associated with a phenotype

Genes (397):
Abca5, Abcc8, Ace, Ccr10, Acsbg1, Adipoq, Adra1b, Adrb2, AEC1, Agap2, Ahr, Aire, Akt1, Anxa7, Apoe, Aqp12, Aqp5, Aqp7, Areg, Arnt, Arnt2, Asm2, ASQ1, Atcay, Atf4,
Atp7b, Atxn2, B2m, B4galt1, Bad, Bbs2, Bbs4, Bglap, Bglap2, Bhlha15, Brca2, Btn1a1, C3, Cacna1c, Cacna1d, Cacna1e, Cadps2, Capn10, Cartpt, Cav1, Cckar, Ccl21a, Ccnd1, Ccne1, Ccr7,
Cd28, Cd38, Cd80, Cdc73, Cdh1, Cdkn1b, Ceat1, Cebpb, Celf1, Cftr, Cga, Chek1, Chga, Chgb, Chrm1, Chrm3, Chrm5, Chst8, Chuk, Ciita, Cisd2, Clcn2, cri, Csf1, Csf1r,
Csn2, Csn3, Ctla4, Ctnna1, Ctnnb1, Ctsb, Ctsl, Ctss, Cuzd1, Cyb5r4, Cyp11a1, Cyp19a1, Cyp7b1, Dach1, DBACL, Dbh, Ddo, Ddr1, Dgat1, Dio1, Dnajc10, Dpp4, Drd2, Drd5, Duox2,
E2f1, Egfr, Egln3, Egr1, Eif2ak3, Eif2s1, Elf5, Elovl3, Erbb4, Ero1b, Esr1, Esr2, Extl3, F2rl1, Fads2, Fasn, Fas, Fcgr2b, Fem1b, Ffar1, Fkbp1b, Foxa1, Foxa2, Foxb1, Foxc1, Foxo1,
Foxo3, Fshr, Fut1, Gad2, Gal, Gast, Gata2, Gcm2, Gfra4, Ghr, Ghrhr, Ghrl, Gipr, Gja1, Gjd2, Gk, Glis3, Glp1r, Gluchos1, Glud1, Gna11, Gnrh1, Gpat4, Gpd2, Gper1,
Grk5, Gsx1, Gusb, H2, H2-Ab1, Hhip, Hif1a, HIPQ1, Hmga1, Homer1, Homer2, Hoxa9, Hoxb13, Hoxc6, Hpn, Icam1, Icos, Id2, Idd16.1, Idd3, Idd4, Idd5, Idd9, Ifng, Ift88,
Igfbp3, Ighm, Il12rb2, Il2, Il4, Il6ra, Il6st, Inhbb, Ins1, Ins2, Insr, Irs1, Irs2, Itpr2, Itsn1, Jak2, jb, Jchain, Kcmf1, Kcna1, Kcnb1, Kcnj11, Kcnk3, Kl, Klf4,
Mafa, Kras, L1cam, Lalba, Ldhc, Lep, Lepr, Lgr4, Lhb, Lhcgr, Lif, Lipe, Lpin1, Lrp5, Lrpap1, Lrrk2, Ltbp3, Ly6e, Map3k14, Gck, Mapk13, Mark2, Mc5r, Med1, Mei4,
Men1, Mertk, Mfge8, Mir132, Mir212, Mir375, Mnx1, Mpg, Mpzl3, Mrtfa, Myt1, Nampt, Ncoa6, Neurl1a, Neurog3, Nf1, Nkx2-1, Nkx2-2, Nkx3-1, Nkx6-1, Nme1, Nnt, Nog, Nos2, Nos3,
Npc1, Npr1, Nr0b2, Nr1h3, Nr2f2, Nrtn, Nss1, Onecut1, Oprk1, Oprm1, Otx1, Oxt, Oxtr, Pask, Pax4, Pax6, Pbx1, Pcsk2, Pdcd1, Pdcd1lg2, Pde3b, Pdpk1, Pdx1, Pfkm, Pgr,
Pik3cb, Pla2g10, Pla2g4a, Plg, Plin2, Ppia, Prf1, Prkaa2, Prkaca, Prkar1a, Prkcd, Prkci, Prkdc, Prlr, Prop1, Pten, Ptf1a, Ptgfr, Ptgs2, Ptpn11, Ptpn6, Ptprf, Ptprn, Ptprv, Pts,
Pxmp2, Pzp2, Rad23b, Rag2, Rapgef4, Rasgrf1, Rb1, Rcan1, Reg1, Relb, Rims2, Cck, Ripk3, Ror2, Rph3al, Rps6kb1, Rspo1, Runx2, Rxfp1, Rxra, Safb, Scarb1, Scd1, Sec61a1, Sell,
Serpini2, Sertad1, Sials, Sirt1, Slc12a2, Slc14a1, Slc23a2, Slc26a6, Slc2a4, Slc30a4, Slc30a8, Slc5a8, Slc6a3, Slc9a1, Smad3, Smpd3, Snapin, Socs1, Xdh, Sox4, Sox9, Spink1, Spop, Ssial1, Ssial2,
Ssial3, Ssial4, Sstr5, St14, Stat4, Stat5a, Stat5b, Stk11, STXBP3A, Sycn, Sytl1, Sytl4, Tcirg1, Tfam, Tfap2a, Tfcp2l1, Tgfb1, Thbs1, Thra, Thrb, Thrsp, Timp3, Tlr5, Tnfrsf11a, Tnfrsf1b,
Tnfsf11, Top3b, Tpcn2, Trh, Trpc1, Tshr, Ubr1, Ucn3, Unc13a, Vamp8, Vav2, Vdr, Vgf, Vip, Wap, Wfs1, Wnt4, Wwox, Xiap, Zdhhc21, Zglp1
